Organism: Homo sapiens
Source: Gene Ontology annotations
Aspect: cellular component
Evidence codes: IEA electronic annotation; ISA sequence alignment; ISS sequence or structural similarity

Genes annotated directly (5):
- RSPH1: part of, ISS; IEA
- RSPH9: part of, ISS; IEA
- RSPH3: part of, ISS
- RSPH6A: part of, ISS; IEA; ISA PMID:11237735
- RSPH4A: part of, ISS; IEA

GO term: radial spoke head
Protein complex forming portion of the radial spoke that is orthogonal to the elongated stalk and which projects towards the central pair of microtubules within the ciliary or flagellum axoneme.
Identifier: GO:0001535
Synonyms: radial spokehead
Parent terms: is a protein-containing complex; part of radial spoke
Child terms with annotated genes: radial spoke head 1 (3); radial spoke head 2 (1); radial spoke head 3 (3)
